Disease: Ayme-Gripp syndrome
Species: Rattus norvegicus
Database: Alliance of Genome Resources disease annotations
Description: A syndrome characterized by congenital cataracts, sensorineural hearing loss, intellectual disability, seizures, brachycephaly, a distinctive flat facial appearance, and reduced growth that has material basis in heterozygous mutation in MAF on chromosome 16q23.2.
Identifier: DOID:0111688
Synonyms: AYGRP; congenital cataracts with sensorineural deafness, Down syndrome-like facial appearance, short stature, and mental retardation
Parent terms: is a autosomal dominant disease; is a sensorineural hearing loss; is a intellectual disability; is a syndrome; is a cataract; is a Facies; is a Growth Disorders
Evidence codes: IEA electronic annotation

Associated genes (1):
- Maf (MAF bZIP transcription factor): implicated via orthology, IEA based on MAF (Hsa)
